# abnormal U6 snRNP assembly

Organism: Schizosaccharomyces pombe
Source: PomBase single-locus phenotype annotations

A cellular process phenotype observed in the vegetative growth phase of the life cycle in which any process of U6 snRNP complex assembly is abnormal.

Genes whose perturbation gives this phenotype (2):
- pof8 (LARP7 family RNA-binding protein Pof8/Lar7): pof8delta (deletion, gel electrophoresis) PMID:37403782
- bmc1 (Bin3 family regulator): bmc1delta (deletion, gel electrophoresis) PMID:37403782

Identifier: FYPO:0008112
Parent terms: is a abnormal ribonucleoprotein complex assembly
